Pathway: growth hormone signaling pathway
Species: Rattus norvegicus
Database: Rat Genome Database Pathway Ontology annotations
Description: The growth hormone signaling pathway is an important regulator of postnatal development. However, despite many years of research, the molecular mechanisms underlying its many actions are incompletely understood. It is believed that its actions involve direct and indirect routes. An example of the latter is the role the pathway plays in stimulating the production of insulin-like growth factor.
Identifier: PW:0000562
Parent terms: is a peptide and protein hormone signaling pathway
Evidence codes: IDA direct assay

Genes annotated directly (2):
- Jak2 (Janus kinase 2): IDA PMID:11064147
- Ghr (growth hormone receptor): IDA PMID:11064147
